Organism: Danio rerio
Source: Alliance of Genome Resources disease annotations
Evidence codes: IEA electronic annotation

Associated genes (1):
- gnas (GNAS complex locus): implicated via orthology, IEA based on GNAS (Hsa)

Disease: pituitary adenoma 3
A pituitary adenoma characterized by development of predominantly GH-secreting pituitary adenomas but also in some patients ACTH-secreting adenomas that has material basis in somatic mutation in the GNAS gene on chromosome 20q13.32.
Identifier: DOID:0112010
Synonyms: PITA3; pituitary adenoma 3, multiple types
Parent terms: is a pituitary adenoma
